breast-ovarian cancer, familial, susceptibility to, 4
Homo sapiens, GenCC gene-disease validity submissions

Identifier: MONDO:0013669

Genes (1):
- RAD51D (RAD51 paralog D): limited (autosomal dominant, Ambry Genetics); strong (autosomal dominant, Genomics England PanelApp); strong (autosomal dominant, Labcorp Genetics (formerly Invitae)) PMID:21822267 PMID:22415235; limited (autosomal dominant, PanelApp Australia) PMID:26057125 PMID:28646019
